Gene list: membrane (part 2 of 3)
Species: Homo sapiens
Database: Harmonizome dataset GO Cellular Component Annotations 2015
Description: Double layer of lipid molecules that encloses all cells, and, in eukaryotes, many organelles; may be a single or double lipid bilayer; also includes associated proteins. (Gene Ontology, GO_0016020)
Link: http://amigo.geneontology.org/amigo/term/GO:0016020
Set type: cellular component

Genes, continued:
CHST3, CD151, CDH5, SNX1, COX11, APBA2, MMP25, EXTL2, OR7C1, SEMA3A, TLCD1, RAP2B, UNC5C, BTK, DDN, SEZ6L2, RND3, PKM, BCL2A1, GHITM, RAB39B, MAP3K11, CADM1, SGCA, UPF3A,
CAVIN3, DNAJC7, MS4A2, CPSF6, PKP1, PRKCI, FXYD7, ATP5MC2, GPR152, LTA, ABCC4, OR8H3, HOMER3, POM121, HNRNPH2, PTAFR, YIF1A, GABRR2, LPAR1, NDUFB4, FGG, FADS2, CLDND1, ENTPD6, NPC1L1,
NLGN2, KCNG3, GRM5, SEMA4D, TRPV5, TSPAN31, PLXNA3, TNFRSF14, NGFR, HSD17B6, HSD17B4, MDH2, NTPCR, HLA-DRB3, OR8B8, ITGB2, NDUFB8, SERPINA9, TAB2, SV2A, VPS33B, MRAP, MRPL21, SLC14A1, ATP2C2,
CYP2J2, OR51A7, USP4, CNNM2, C1GALT1C1, DENND5B, EMP1, GCNT7, CAPN1, CKAP5, RAB14, SLC39A8, CTNNA2, ERBB2, OR4M1, AQR, MRPS12, LDLRAP1, VAMP8, PCDHB8, HNRNPH1, GPR173, PRC1, LEMD2, SRD5A2,
PRX, OR7G2, GABRG2, MPZL2, RAB3C, OR52J3, MGAT4C, ITCH, CUZD1, CTDNEP1, RNF185, MARS1, MGAT1, PHLPP1, SLC51B, NSMF, SFXN4, ATP6V0D1, YES1, NECAP1, BGN, ADCY9, CHRNA9, KCND1, TST,
PEX11B, TF, MRPL30, PATJ, RPS6KB1, TNFSF9, FAM120A, PRDX6, ANOS1, ST3GAL1, WWP1, SERINC5, NPM1, CD84, CDS2, CD68, UPK3B, CYP2C8, CD33, CLEC5A, BIK, DSTYK, SLC8B1, NAPG, CLTCL1,
TMEM198, SLC16A14, OR5B2, RGS5, USP30, SLC24A3, RPL31, ATP9A, MAN2A1, HS3ST3B1, ADGRL3, GABRR3, OSMR, DBNL, CHRNE, PFKM, TMEM132A, NOP14, SDF2, CYB5A, CD207, CHMP6, IL6R, SRPK1, TBC1D20,
RANGRF, SLC27A4, SLC25A3, GCGR, SPIRE1, FLCN, DVL2, RGS9, KMT2E, PLEKHH2, VPS52, OR2T35, MRPL9, PLA2G2A, ATG9A, OR2A2, KATNIP, ABCB10, FXYD3, TMCC1, EHMT1, NDUFS7, PLSCR1, SCNN1B, MAGED2,
OR5B3, OR2M5, ILF3, PLCE1, UGT2B17, TENM1, HAX1, MTNR1A, SLC25A37, NCK2, CHRNA4, EPHA2, CCDC8, OR2A5, SCNN1G, OR52L1, DGKH, MIB1, GPR160, AP1B1, MARK3, CNGA3, OR8K3, S100A12, WDR41,
PLXND1, CACNG8, DOCK9, OR2T34, ARHGAP33, KCNN4, ITPR2, PPIP5K1, ZAP70, PIGH, DHRS9, PTRH2, NKAIN3, GUCY2F, RNF149, GHR, OR2G6, DPP8, B3GNT1, OR6C75, ABCA7, KCNA1, DLG1, MC2R, GPR18,
MRPL37, OR2A25, CDC42EP1, ATP2B2, ERAS, SEC61G, NHERF2, TMPRSS5, ARID3C, CD99, MVB12A, ATP6AP1, JPH1, RAE1, SPNS3, SLC31A1, PML, CD180, COX4I1, SNTB1, ORC2, EPHB3, OR13C3, ARL4A, LRSAM1,
IFT88, FLT3LG, SLC30A5, VAMP7, ASAP1, CNR2, ANKRD17, EIF2AK3, ART4, ABHD13, FUT1, SEC14L1, GNG4, ELMOD2, SCN2A, ANXA13, BCL2L2, KNTC1, LRRK2, HCAR2, SLC6A17, C4BPB, RIC3, MRGPRX4, LY6K,
LY86, FGD2, OR5AS1, ADORA2A, CBL, SELP, OR1C1, EPRS1, GCG, ARFGAP3, CRLF3, GRM8, ADAM18, ARRDC3, PTGER1, MLKL, ECT2, GASK1B, RAN, ABCG5, WNK2, LTB4R2, NDST3, ARFGAP1, PPP2R5A,
OR6M1, FKTN, HLTF, ANXA3, GCSAM, TEX10, SLC22A6, OR10A2, CCT3, OR5K2, ARL4C, SNX9, HCN2, OR4F17, FZD3, STRA6, HNRNPM, RASL12, PLVAP, APLP1, SERPINB9, CHRNA3, B3GLCT, AKNA, KCNH6,
MICOS10, EIF4EBP3, RTN4RL2, LGALS8, ACVR1B, PIK3R5, SLC27A1, LPAR6, FRZB, MTMR7, VPS37C, FOXO3, ZMYND19, TMED9, DSP, BET1, MRPS11, FUBP3, VHL, LAIR1, PIP, GPI, HLA-DPB1, SEPTIN5, CLN3,
SLC30A2, CFAP126, PTPRT, GK, DHRS7C, RPS10, DLL4, CADM2, SCGN, BACE1, DNAJC5G, COLGALT1, CMKLR1, TOMM70, PLA2G4D, DUSP15, GSTK1, CTNNAL1, CCN2, ATP2A2, PCDH11X, GPRC5B, MYO1D, CACNG4, IL1R1,
YWHAH, RASSF1, TBC1D10B, CHCHD1, CERT1, RUVBL1, KRIT1, ARHGDIG, MAP4, PROKR2, CLTA, ANO4, OR52N2, ACSL1, MALT1, SLC1A2, STX7, TAB3, SHROOM3, EFHD2, EXOC3, CLSTN1, CYBA, RASAL1, OR6C74,
CFL1, DEGS2, UBL3, CXADR, MARCKS, ERMARD, OR1G1, SMAD3, SLC36A2, SLC67A2, PARD6B, C2CD4A, NAGPA, PGAP6, RHCG, PRKCA, VLDLR, RPL35, DPP9, SLC16A5, MAP3K13, EEA1, CLVS2, ICA1, SLC6A6,
NOTCH2, KCNA7, CAP2, LDHA, KLC1, SEC24D, IHH, HERC2, NUS1, MDM2, TRPC3, POMT1, RPL7A, OR2M3, HS3ST5, MPV17L2, CHRNA1, DAGLA, DLG4, NDFIP1, PANX1, FLAD1, CC2D1A, ADRA2C, SRD5A3,
MDN1, CEACAM1, TAS2R4, CDK16, JAG1, IL6ST, S1PR4, KHSRP, ZMPSTE24, SLC30A3, TECR, CXCR2, PIP4P1, CLIC6, ABL1, CSGALNACT1, XRN1, MMP14, TEX101, CDC42SE1, GGCX, KATNB1, OR8D4, USP17L2, KCNE4,
LPCAT2, CASP10, IL15, CDH23, IFITM1, CH25H, RASGRF1, COG6, PIGL, ASIC1, LMAN2L, PLPP7, TRO, IARS1, SSTR5, DOCK1, OR2B6, CFC1, TAB1, MRPL32, C1orf210, RPLP0, TNFRSF10A, PREX1, LRBA,
OR5L1, SLC35A1, SELPLG, FLT4, DHH, SLC25A19, STEAP3, RXFP3, JMY, DRD3, KCNH7, OR4N2, C8A, SYT9, THBD, RILP, PDGFRA, EXOC4, SLC6A12, LRIG2, PAF1, ARL8B, PLIN2, ENAH, NOP56,
MCMBP, CNTNAP2, OR3A2, SPTSSA, UACA, GPR153, CLDN1, CD5, ART5, OR13H1, ZNF354C, HEPH, CRNN, RHOU, RASGRF2, PKD2, OR1L4, BRAF, HTRA2, COPRS, GNPAT, CAMK1G, CHRNA5, EEF1A1, CLIC1,
HAS1, DDX39A, TM9SF1, PEX2, PCDH10, SIX2, IVL, MED7, PC, OR52E4, PCYOX1L, ABCG1, LRRC40, KIF3B, MARCHF2, KNCN, RAB29, RPS6, CHRM2, ARHGEF11, ACOX1, PMVK, SLC13A1, KCNQ2, ADD2,
AFG3L2, RPH3A, PMEL, ERO1B, PPIB, KCNV1, RCE1, SYT10, MRPS26, ABCF2, KLHL14, KCNH3, HHATL, NTN4, KREMEN1, CYB5R3, PRCP, TMEM138, ACBD3, RPS15, OLR1, SOD1, RAPSN, CDHR5, CUEDC2,
SYMPK, NCK1, TIMM23, GRIA3, ALG14, RNPEP, CD55, DSEL, DYSF, ATP13A3, PCDHGC3, AP1S2, RASL11B, SERPINB2, GNPTAB, NEO1, OR6C3, ABCA1, KCNE1, TGFA, SYNC, STX6, RPS24, FOLR3, PIK3R4,
SRPRA, ATG2A, GBP2, SDC3, BTBD17, PVR, DENND1A, RNF13, UNC13C, POLD1, GNAI2, CYP4F11, BCL2L14, MUC16, RAB4B, KCNJ1, ZW10, WNT7A, ASPHD2, ACTG1, EDEM1, DIS3, KCNQ5, CD163L1, TAS2R50,
IGF2, CD226, SYT2, SLC22A9, NUBP1, PFKP, GJC1, NTSR1, UQCRC1, RYR2, DDX54, ATP5PD, CLDN20, MARCHF11, VPS26A, YWHAB, COPZ2, B4GALT7, ITPRID2, TPTE2, KLB, ORAI1, ATP5PO, TMEM266, FZD6,
NAT8B, SPPL2A, OR5H1, SFXN2, LAS1L, VPS33A, SPG7, SPATA18, ATRN, MRPL12, DNAAF1, ABCC5, FAR2, RAB3A, BEST2, YBX1, MFSD6, HCRTR1, SPNS2, PIK3CG, OR2T3, CD274, SLC35H1, PPP5C, MMP24,
SLC2A5, MBOAT4, SCN5A, RPS4Y1, OR56A5, SNF8, DCTN1, RHOBTB2, PLD1, CKAP4, MAL2, LRIG3, ANXA7, OR2A14, JAGN1, LYVE1, FGFBP1, OR4D9, SNCG, PSEN1, MTHFD2L, RDH12, SRPRB, GPM6A, SLC13A2,
ROCK1, RPE65, CERS3, PPM1B, VPS41, MAN1A1, MMD2, COX5A, OR2L2, PCDHB4, WDR45, LPCAT4, RDX, GPR146, UMOD, CYP2S1, HSDL2, PICK1, ALG6, CTNNBL1, HSP90B1, AP2S1, DDOST, SELENON, PARP1,
ADAM12, HCRTR2, GTF3C1, FCAR, RYK, COX8C, PCYOX1, PINK1, KCNJ12, CLEC2A, HLA-DRB1, SYN2, TTC9B, LIN7B, EPHA1, RXFP4, JMJD6, MEST, PARVG, YIPF3, OR4C3, ERGIC3, NPHS2, HYCC1, GPR142,
MPV17, TOMM22, TFCP2L1, KCNJ15, NDUFC2, ICAM2, SFXN5, ABCG2, SLC4A9, COQ4, GOLPH3, OR11L1, ARHGAP1, EFNA4, XPNPEP2, CRIPAK, IGSF11, MRAP2, IL7R, MRPL51, CRYAB, OR10K2, F5, RAB17, GAD1,
SLC35D1, PCDH19, MYCBP2, STX17, NDUFA2, OR4F15, IPO5, STMN1, ATP7A, WIPI1, TBC1D10C, GRM7, FANCG, SEC11A, OR5J2, UPK3A, MT-CO3, KCNK18, TMPRSS3, GLIPR1, ATL2, OR5V1, MLXIP, MYH10, MYMK,
MRGPRX2, SLC35G1, ITGAE, A3GALT2, IL1RAP, MED28, MBOAT1, SLC8A3, ANKS4B, RAB5B, PALS1, KGD4, PARVA, PFKL, STAM2, OR1S1, BMPR1A, SGK1, CAPNS1, ANKZF1, PAPPA2, ROBO1, MUC15, PTPN5, OR6C2,
CHST14, ATG16L1, KIF11, TLCD3A, RIMBP2, OMA1, CNKSR2, RPL30, LYPD6B, ELOVL5, PCDH17, CEACAM4, SCFD1, FUT5, TPCN1, EQTN, LMLN, PHF20, WNT3, SYT12, ICAM4, TMC8, ADD3, TSPO, TMEM127,
SELENOK, RPS4X, INPPL1, ARID2, PLPP4, SNX7, MADD, CLIP1, MAMDC2, PPM1L, HSPA2, DRG1, TSPAN4, EBPL, NPHP1, SLC39A6, SLC7A1, TAS1R2, HSPA14, CEACAM6, JAK2, METAP2, OR10G4, PGLYRP2, SCNN1D,
MARK1, LGALS4, PI4KA, SEMA3B, CHST9, PDCD1, ANGPT1, UQCRB, TAS2R41, APBB1, DXO, ST3GAL4, DDX50, MACO1, IL22RA2, OR13A1, OR4D10, HACD4, VPS25, ILDR1, CLINT1, CPSF7, AKAP19, CCR3, FCGR2C,
EXT1, KIF16B, CCDC134, HVCN1, PLOD1, UTRN, POMT2, XKRX, CDH24, ELAPOR1, PCDHGB4, SLC38A4, RPSA, TRIM69, SPG11, SORBS1, RNF139, GPC1, GPR45, UTS2R, CIT, PDCD6IP, PLEKHA1, NKIRAS2, LGALS3BP,
DOP1B, CNTN1, PCSK2, RAB10, MAGI2, ASPH, NOC4L, B3GALT1, PDXP, ATP2C1, DUOX2, RIF1, ITGA2B, SLC35A2, HLA-DMB, PLA2G6, CPSF2, ATP1B2, KRT5, WDPCP, FKBP2, TAS2R40, MSR1, GRM6, AQP1,
MMS19, LY6G6D, AK9, SLC37A4, DNER, CACNB2, ANO1, PRKCD, LANCL2, CYP4A22, CD58, CHTF18, OR6C65, SLC17A4, POLR2B, REEP3, SAR1B, FCER1G, RAB3B, ITGA5, APOBR, OR4P4, IL15RA, OR11H6, PLCD4,
VPS53, FIG4, RPL23, CXCL16, MAGT1, OR52W1, IMMT, OR52I1, IGSF1, RPL36, CHST5, ATP2B1, ZP2, CNKSR3, SLC25A13, C11orf24, HLA-DOA, NRN1L, MMP2, NOD1, CR1L, SLC3A2, EXOC1, TMT1A, CPT1B,
BLZF1, FKRP, NAP1L1, ITPR1, CD74, OR9G4, SPAG8, P4HTM, SLC22A3, TBK1, GPR62, BCR, EPN1, SPRR2A, DDX18, OGT, B3GALT2, KCNK4, DMXL2, CANT1, CORO2B, TMEM167A, PIP5K1B, PPP3CB, CDH26,
OR10K1, MRPL44, FPGS, NEDD4L, RGS7, SPRR2G, KEL, CNTRL, SLC16A6, ETNK1, SYT5, SLC46A2, NDUFAF3, TACR3, PKP2, CYP2E1, GALNT13, STX12, TLR6, CYTH3, LIN7C, KCNJ8, RAB32, XPC, DHRS7B,
OR10AG1, LDHD, SCCPDH, SPCS2, PRTN3, PLET1, GALR3, ATP1A4, ITGB5, IFNAR2, ACTR2, CHD5, MYCBPAP, TJP2, DNAJB4, TLN1, CXCR6, PMAIP1, ERBB3, OR52E2, MUC13, OR4K15, FUT8, KCNV2, RAB5A,
PGRMC1, PGS1, VAMP5, SACM1L, TGFBR1, CNGA2, OCA2, PKHD1, MSRA, DDX6, DNAL4, SCAMP2, FUT6, BDKRB1, KIF5B, SH2D3C, PCDHGB2, SLC27A6, HTR3C, PLEKHF1, RECK, PLCH1, SLCO5A1, IL10RA, DDX19A,
GAS2, PIGB, IRAG1, TMEM114, TMED4, TGFB3, CALCRL, SUSD2, SLCO2B1, SLC25A52, WIPI2, LCE1D, GDPD2, ULK3, CHST7, TMPRSS6, IRF7, CLIC4, OSCP1, MSH2, SLC12A2, P2RY4, SRGN, GABARAP, OCLN,
EHD1, TMIGD2, LDLRAD4, YWHAG, HLA-DQB2, OR8B2, TJP3, ACTN1, OR10G7, SOCS7, TSPAN2, IFT20, PCDHGB3, TMEM167B, DHX38, NF2, DDX55, APLNR, PTPN13, CNIH2, RAB11A, SLC5A12, RHBDD1, LPP, STOM,
EPHX1, GLRA3, TJAP1, RPN2, SIDT2, GLCE, ATXN2L, CD160, EIF3H, OR8D1, CCKBR, DDR2, MICB, OGFRL1, ANTXR1, RTN4R, AGRN, DDI2, OR5K3, STARD10, C8B, ITGA11, PSMD12, GAREM1, OR1J1,
PXMP2, LIME1, ST3GAL5, EMC8, HS6ST1, RAB2B, CCDC78, RBMX, HECA, TP53RK, GNAT1, EVA1A, P2RX4, GABRA3, CLEC16A, GOT2, ADGRF1, MTARC2, ADAM7, DAO, RAB31, LNPEP, TDG, TSC2, STIM2,
ANK3, PIK3AP1, SEC11C, MYOC, PRLR, PDS5A, MRPS28, ATG9B, PDIA5, SLC17A7, LETM2, VSIG1, BFSP1, KCNE2, MSH3, MEGF11, MAN1A2, LYPD5, CCR10, GPER1, SLC7A9, USH2A, RRP8, VAPB, PSMD13,
FCGR2B, PRKD2, CATIP, SPINK5, SLC35A3, SENP2, CNTN4, GNB5, RIC8A, SEC24C, MOGAT1, LCP1, PITPNM1, CYP4F12, EDNRA, PLA2G4C, FUT2, STXBP1, CRYL1, EIF4ENIF1, GRIN2B, GALNT2, NPHS1, SNCA, ALG5,
FUT7, OR4D11, CHRNA2, ADGRL2, OR8U1, MYL11, MRPS18A, CYP2C19, GPRC6A, HMGCS1, TRAM1, VPS11, TMEM163, IFITM10, SPTLC3, PTPRR, ADAM8, GABRA2, ADAM15, TNF, SHC1, KIF14, PLP1, SMARCA4, VPS36,
OSBP, FLOT2, SLC25A38, GALK1, NMT2, CASS4, ITGAX, CLASP1, NAT8, PTGDR, DIPK1A, MCFD2, ORC1, TAP2, STMN2, AKT3, IGLL1, AADAC, ITGB4, OR13D1, B3GAT2, ANKRA2, MKS1, TCAF1, TRPV2,
CBFA2T3, AVPR2, CD1E, OR52N5, PEX11A, REEP2, COX14, OR2C3, CDH8, P2RY8, CAMK2B, TMEM208, PLN, SV2B, OR2T12, SERPINA5, JADE1, FASN, S100A9, LY6G6C, ATG12, SLC24A2, SLCO1C1, RAB28, OR1A1,
GPR37L1, IFNGR1, NDUFV2, CHMP4C, HRH4, LSR, TMX3, ITM2C, SPRY3, PROKR1, CLN6, POMGNT1, RGS1, SUCO, XRCC5, UGT2B11, CLEC12B, CCNY, GOLT1A, MRC2, ATP6V0B, WASHC2C, PIK3CA, IL18R1, CHD9,
GPR151, OR8D2, PRAME, PARD6A, TMEM109, OR5W2, DHCR7, CACNG3, PDZK1, ATP12A, GPR17, PTGDR2, PCDHB16, GBF1, TAPBP, OPALIN, UBE2J2, SNTB2, KCNS1, SORCS1, RPL6, AQP11, DOK7, SLC40A1, CYP27B1,
RGMA, HSD11B1, JAML, ANXA11, TAS2R39, MAP1B, GPR141, LMNA, NDE1, NAPEPLD, PLXNB1, EIF3L, BBS7, NBAS, RAB6B, TMEM97, CSNK2A1, KCNH1, P2RX7, ST8SIA6, SLC1A3, OR1L6, CCND2, ATP6AP2, NAA10,
DLG2, PLA2G4F, HLA-DPA1, YAP1, FN1, MIA2, MTX2, KCNJ11, RELL1, IFT122, ANKRD13D, TPO, TBC1D5, VCAN, NKAIN2, ZDHHC6, RASAL3, AIFM3, VKORC1, ACIN1, CDK14, PSMC6, NSG2, TECPR1, AKR1A1,
GRK6, CELF1, SEC24B, L2HGDH, SMIM14, PCDHGC4, STAMBPL1, SSR2, STARD13, NUF2, MBP, TTC1, CABP2, TMPRSS2, L3MBTL1, LIG4, S100A8, RPL9, CNTN2, TNFRSF1A, TRIM27, KCNF1, SCRN1, TNFRSF10B, MYO1B,
SLC18A1, PLD2, SLC7A5, C1QTNF3, ZDHHC8, PLIN4, XPO6, PRNP, AXL, BCL2L12, TOR1A, PDYN, GLIPR2, IL17RB, ST8SIA3, SEMA4A, FPR2, ZBTB16, OR8I2, CHRNB2, LOXL4, MRPL24, MYO6, ALG1, TRPM4,
SIGLEC10, CD101, FAT4, MGRN1, MARCHF6, DPP3, NDUFS1, SLC25A23, GBA1, ATP6V1A, SCRIB, FRS3, SLC6A15, ABRA, PLCG1, COG8, TUSC3, RAD21, ATP5PF, RAB4A, PALMD, PPL, STING1, CX3CL1, RND2,
STARD3, HLA-DRB5, NUMA1, ASS1, ZBTB33, CLPTM1, SLC15A2, FAM168B, OAS3, PCSK9, PRPH, CYTH1, SEPTIN2, ILK, MYO1C, NDUFA13, COL25A1, SEZ6L, LAT2, COG5, PIGS, IBTK, ASIC5, MRPS33, PRPF19,
CLEC4M, TOR1AIP1, STOML2, PGM5, DCHS1, HIGD1A, GOLGA1, USP14, CBFB, BRS3, GOLGA3, CAPZA3, ATRAID, PPOX, STEAP1, RALGPS1, SLC27A3, PDGFRB, APOA1, SH3GLB1, DYNC2H1, A4GALT, DIO2, XKR8, ACSL6,
MRPL20, PSTPIP2, ANKRD13A, MRPL16, RTN4RL1, SPATA19, VRK2, HMGCLL1, TSPO2, KIF5A, TSPAN33, TRAF2, SPTBN5, VPS4B, EMP2, CD40LG, CAVIN2, SYTL3, GNB4, IFI27, SYP, TAAR9, STYK1, OR5B12, MIOS,
ACSL5, OXER1, EIF4G2, FNDC3A, CLTC, GP5, CYP2A7, SIGLEC1, MRPS7, HDLBP, PPP1R15A, ROM1, OR6K6, OR4F5, LETMD1, ORC6, RPS6KA2, ACADL, MAPK8IP1, SUCNR1, TNFRSF17, TRADD, GPR119, DYNC1H1, CYP1A2,
NDUFA12, OR10G3, DKK1, SPTSSB, MRPS9, ADCY1, CPM, MLANA, AKAP1, PIGN, H2BW1, GP1BB, RIT2, SEMA3D, ARHGAP5, GALNT9, NECAP2, SRA1, PTK2B, GLRA1, VPS37D, SLC22A8, TEK, PTCH1, ARHGEF39,
ADGRA1, ATP13A4, KPNA2, ATP5MF, DPY19L2, PARK7, SCD, CKLF, RGS19, FCER2, CTPS1, CDH18, OR1B1, PSMD3, CNKSR1, SLC19A4P, RAB27B, IGLON5, IPCEF1, SLC16A3, MC4R, IRGM, B4GALNT4, SLC25A33, ADGRE2,
SPTBN2, ALPI, TMED5, BCAR1, MRPS25, CLDN23, GJB6, SLC38A3, SLC25A25, MAPKAP1, CNR1, NRXN1, PRR11, CD109, OR8B4, CTSW, PPP1R16A, IKZF3, RAB3D, SGCG, CDHR3, CYP26C1, AQP8, GNGT2, MT-CO1,
SLC34A2, GPRC5C, GPR179, NSF, ST6GAL2, MYO1A, CNTLN, MPV17L, GDI2, ENTPD3, GAP43, ATP8B4, NKAIN1, LPL, OR5L2, KCNB2, MELK, BTN3A1, OR4C15, RIMS1, CR1, SMPD3, LMAN2, INSR, PLD6,
GPC3, LEPROT, FCRL5, GYS1, TAP1, SFXN3, PTPRC, RGS20, CASP8, UBQLN4, MED15, RAB23, GHDC, ERGIC1, CAT, ESR1, TMEM106C, CAPN10, CHSY1, MT-CYB, VSIG2, NPR2, CAD, IRS4, OTOG,
NR0B1, PDIA6, TSPAN1, SLC17A8, GABRB3, ARL6IP5, NTRK2, CDHR2, ANO5, SHC3, NCAPG2, SNN, YIPF5, FZD2, HTR6, SPRR2D, CNNM3, B3GALT6, ALDH16A1, GPR88, COX15, OR10J5, FRS2, RAB5C, ADAM9,
SUMO1, PTGS1, TRPV1, GJD2, SLC25A16, KCNQ1, STK39, ABCB4, DNAJC10, GPAT2, RAPGEF3, CALCR, PRPF40A, DCTN2, VAMP1, PRND, STX8, PRF1, STK38L, CDC42EP4, SMAD1, SLCO2A1, EPC1, CDH15, KCNA5,
HTR3E, OR4A47, DMAC2L, FAM151A, DIP2B, F2R, EPHB6, ATF6, ATP5PB, RERGL, FCER1A, RGS16, CROCC, C1QBP, RAMP3, GALNTL6, NENF, CDK4, DMBT1, OR10P1, CYP4F2, OR2M2, GPR68, COG7, ABTB1,
POFUT1, RPS12, CHERP, VDAC1, SLC25A12, PNN, VEGFD, SDR16C5, TSPAN9, GNGT1, LPXN, CADM3, BAX, SLC5A9, C3orf52, SLC9C1, SPRR1A, ABCF1, SLC25A32, ATXN10, SIRT3, CBLIF, SLC26A11, RAET1E, RPS11,
OR8K1, OPA1, JAM2, PPM1A, AP2B1, BCAP31, EPB41L2, DEGS1, CLDN10, CDH17, SMPD2, FGFRL1, CPS1, ELOVL6, CYP2A6, OR2AG1, TCIRG1, GCA, TLR7, CLEC12A, DTNBP1, CEPT1, HPSE, LLGL1, GRIK3,
OR52D1, OR8B3, VPS45, SLC9A1, FCGR2A, MRPL1, LNPK, PDLIM5, SLC4A2, ST6GALNAC6, TNFSF18, KIF13A, JKAMP, RPL26, NOS1AP, LY6G6F, TLR8, OTOF, AQP9, MVB12B, VANGL2, B9D2, SLC5A11, KIR2DL3, MYD88,
STUB1, CCNB1, ADCY7, ALYREF, CLCN4, SLC24A4, FKBP3, FNBP1, CD177, RAPGEF4, CX3CR1, HCFC1, ABCC6, CCNB2, TGFBI, AFAP1L1, MARVELD2, FCGRT, HIP1R, GPR55, HIP1, DYNAP, SAYSD1, ZNRF3, VASP,
MRGPRF, ERBIN, PROM2, CNOT6, SELE, PCDHB5, RPS18, DPY19L1, BBS9, RAB30, SNPH, LILRA3, PIP4K2B, ATP5F1A, TMBIM6, MPZ, PPP3R1, TRPC1, PYURF, ITSN1, STK17B, RHBG, TPM4, PCDHGB6, ZYX,
CLMP, OR11H4, TAS1R3, ZZZ3, TIAM2, MFN1, SIGLEC14, LRIT3, HYLS1, ASTL, RAB40C, ARHGAP15, MRPL42, NCAM1, KIFC1, LRRC41, CT83, TREH, MLC1, AMIGO1, EHD3, PHKA2, CIB1, SCN7A, PLPP2,
GRK7, MTMR3, SLIT2, ANXA5, P2RX2, SEPHS1, EIF4H, UGT1A3, ATP8B3, HTR1E, ATP6V0D2, STEAP4, PTGFRN, ROMO1, SEC61A2, GIMAP1, RAB11FIP2, VPS37A, SHANK3, MGST2, MPP1, CSTA, PRSS27, RDH13, PIK3C2A,
OSBPL8, DDX52, NKD1, SLC25A53, SPRR1B, RAMP2, PIK3C2G, EPHA7, OR4K2, VEPH1, MYADM, KIR2DL4, AGAP2, CLEC4F, VPS18, PXYLP1, LYN, JOSD1, ATP6V1G1, MT-ND1, RHBDL1, OR51E2, HEPACAM2, TMEM88, TRIQK,
CDC42SE2, KREMEN2, PTDSS1, N4BP3, RASGRP3, PRSS12, CYP20A1, TIMM17B, GUSB, TGM1, APPL2, OR5H2, TMEM214, DGKQ, TMEM201, LTB4R, TLN2, PSME3, ZP3, LSS, PCDH8, GPR37, TM6SF1, IGFBP2, MPPE1,
PCDHGA7, SGIP1, CD320, AQP3, CRACR2A, MOXD1, LRPAP1, DMTN, LYPD1, NDUFV1, ADORA1, PIKFYVE, PIM1, UGT1A8, CD37, CP, ALDH3B1, AZIN2, EIF4A3, SLC2A4, CLEC2D, GRIP2, GCDH, SSC4D, SLC2A2,
GATM, EXT2, CEP89, DSG2, DGKZ, RUNDC3A, SLC11A2, OR7D4, ITGB3BP, ACTC1, ANK2, SNAP29, PDE6C, ANXA6, SCG3, SPHK1, PCDH15, SCARF1, ADRA1D, AVEN, MRPS22, SND1, MTG1, CLGN, ATP4A,
FCRL2, UQCR11, CYP2W1, FNBP1L, PDGFD, B3GALT4, TAC1, KIR2DS4, RIPK3, FCGR3B, CARD19, KCNC4, TRIP6, PCDHGA2, PREP, SCAMP5, MRPL4, KCNA10, DARS1, OSBPL9, CELSR3, ZDHHC5, RYR3, CASQ2, C5AR2,
KIRREL1, AK6, SVIP, PYGL, RPS19, SCP2, ADAM30, CD63, ADGRB1, SPNS1, NUCB1, IKBIP, SLC6A14, HAUS7, POLE, CCKAR, OR11H12, ATP6V1E1, MFAP3L, ANO2, OR5M3, NCDN, CALHM1, SEMA7A, GGA2,
HRC, HCAR3, PKP3, FHL1, STX2, CRLF2, AMIGO2, GNB2, OCRL, CDH20, HTR5A, CTLA4, MTFP1, LMF1, OR10H2, TGFB1, OR4C16, SULF2, SCN8A, GNPNAT1, BTLA, CYS1, SLC26A7, STK24, NFAM1,
ALPL, CACNA1D, OR2AG2, MINDY3, CHID1, MLF2, CCR9, PCDH9, RAB26, BAMBI, BFAR, NUP58, NLRP6, STX5, ADSS2, ADGRB3, CYP4F3, ITLN1, OR2H1, DHRS1, EIF2B1, MAOB, KCNJ3, GBP5, SLC35F6,
CCDC88A, RAB11FIP1, PLA2G4A, PKD1L3, WDR6, GRIN2C, ENPEP, FITM2, SYNDIG1, IRGC, AKAP13, RIPK1, AJUBA, LRRC55, CLCNKB, ADRA2B, LRP8, NDUFS3, SLC22A16, PICALM, CYP3A4, SENP1, EBP, SH3D19, POFUT4,
DOK3, SCN11A, ALG3, MCOLN2, AMOTL1, OR5T3, TRDN, LPO, OR6X1, DNAJB11, AIMP2, SREBF2, TMEM237, PTCHD1, DUOX1, SLC71A1, RUFY1, DCP1A, SEMA5A, APOB, CPT2, GSG1, MRPS31, VN1R5, LMOD1
